Organism: Xenopus laevis
Source: Gene Ontology annotations
Aspect: molecular function
Evidence codes: IDA direct assay; IEA electronic annotation; ISO sequence orthology; ISS sequence or structural similarity

Genes annotated directly (2):
- rab7a.L (RAB7A, member RAS oncogene family L homeolog): enables, IEA; ISO (part of endosomal transport) PMID:19754445
- rac1.L: enables, IDA PMID:32366678; IEA

Genes annotated directly: enables, IEA (355):
arl10.S, rras2.S, tubb4b.S, rac3.S, mras.L, arf1.S, gbp1.L, arl13b.L, rhobtb1.S, diras1.S, rasl10b.S, rab1a.S, rrad.L, mfn1.S, dnm1l.S, gnaq.S, rab11b.2.S, atl1.L, rasd2.L, rab10l.L, gspt1.L, arl1.L, rab29.S, arl2.L, rab25.S,
rab5d.S, krasl.S, rab27a.S, rab12.S, lsg1.L, cdc42.L, arl4a.S, rhof.S, rnd3.L, tubb3.S, rab3d.S, rnf112.1.S, gna13.S, krasl.L, rab8b.L, gnl1.S, rab30.S, kras.S, mtg2.L, rab24.S, eef1a2.L, atl3.L, gna11.L, nkiras2.L, rab34.L,
hbs1l.L, tubb4a.L, rab2a.S, mfn2.L, gnat2.S, rergl.L, rab9a.S, eftud2.L, rit1.L, gnaz.S, gna14.S, rac2.S, rab30.L, rhoa.S, arfrp1.S, gbp7.S, arhgap5.L, rab21.S, arl11l.2.L, agap1.S, eef2.S, rhoq.S, dnm2.L, eif5b.L, rab2a.L,
rap1b.L, rasl11b.S, rhob.S, kras.L, rnd1.L, eef1a2.S, gna13.L, arhgap35.L, rasl11b.L, arl11.L, gnaz.L, arl11.S, rab9a.L, rab40c.S, ras-dva2.L, rhob.L, rasef.L, rab39a.L, rab33b.L, arf6.L, rab26.S, arl5b.L, arl4a.L, gnai2.L, rab5b.L,
rab27a.L, efl1.L, rab7b.S, rhou.L, XB5824245.L, rasl10b.L, hras.L, arl1.S, rnf112.L, rap2c.L, agap2.S, rab26.L, rhoj.L, srpra.L, arl3.L, arf6.2.S, arf5.L, rhebl1.S, guf1.L, gnai1.L, mx1.L, rnf112.4.L, gnas.S, gnl1.L, ras-dva1.L,
rab23.S, rab25.L, gnal.L, rac2.L, rab6a.S, rnd1.S, dnm1l.L, rab40b.L, rap2c.S, drg2.S, rab13.L, rasd2.S, rhoj.S, rab2b.L, rab12.L, arf3.S, rab32.S, rab11a.S, rab39b.L, rragd.S, diras3.L, arf6.2.L, mfn1.L, rab5b.S, tubb2b.S,
rab35l.S, arl9.L, rab6b.S, agap2.L, rab4b.L, arl5b.S, rhot1.L, tubb4b.L, rab3b.S, gtpbp3.S, rhoc.S, dnm2.S, trim23.S, gnao1.L, rheb.L, XB5873314.L, arl5c.L, rab8a.L, rap2b.L, rab3a.L, opa1.S, diras3.S, rragc.S, dnajc27.L, rhobtb1.L,
arf4.L, cplane2.L, rasd1.S, rab34.S, rab31.S, rab10.L, arl14.L, arl15.L, nkiras1.S, rab32.L, rab37.L, arf11l.L, dnajc27.S, rhog2.L, rasd1.L, rab27b.L, rragd.L, cracr2a.S, rab35l.L, eef1a1.L, rerg.L, rab39b.S, rab38.L, rhoc.L, sar1b.L,
42sp50.L, rasl11a.S, gnao1.S, drg1.L, XB5824245.S, rab11b.2.L, rab8b.S, diras2.S, rap1b.S, arl15.S, rap2a.L, gna15.L, gpn1.L, rhof.L, rab24.L, srp54.S, rhoh.S, gnal.S, rhoa.2.S, rab9b.S, gtpbp1.L, atl2.L, rabl2b.L, arl10.L, eef1a1.S,
rap1a.L, rab11b.S, rab19.L, sar1a.L, arl6.L, arl5c.S, rergl2.L, rab4b.S, gna15.S, gnai2.S, rab11b.L, rab38.S, rab7a.S, rab5a.L, rabl2b.S, rab2b.S, diras2.L, atl1.S, gnat1.S, gspt1.S, rnd3.S, gtpbp2.S, rab22a.S, rab9b.L, eef2.2.L,
rhog2.S, rhot2.S, arf3.L, gnas.L, tubb4a.S, rab3b.L, rab3c.L, eefsec.S, ralb.L, rab6b.L, gem.S, ras-dva1.S, arf6.S, eif2s3.L, gna14.L, rab11a.L, rasef.S, tubb6.L, rap1a.S, gfm2.L, ran.S, rhoa.L, rab15.L, trim23.L, eif2s3.S,
eef1a1o.S, arl5a.S, eef1a1o.L, rhoh.L, arl4c.L, arl14.S, arl13a.L, rhog.L, srp54.L, rab3a.S, gnaq.L, opa1.L, arfrp1.L, rab22a.L, rasl10a.L, rab14.S, ralb.S, rhoq.L, rab27b.S, arl10b.L, rab18.S, dnm1.S, gna11.S, gtpbp10.S, atl2.S,
rhobtb2.L, gem.L, rab40c.L, cdc42.S, MGC75872.S, rasef2.S, tubb2b.L, rab20.L, eftud2.S, rhou.S, rhobtb2.S, gnat1.L, rab44.L, rrad.S, rab5c.L, gbp4.S, rhov.L, rhog.S, tubb.S, rab15.S, arl8b.L, mras.S, rab43.S, arl11l.L, eef2.L,
rab36.L, arf1.L, rheb.S, rasl11a.L, rem1.L, tubb.L, sar1a.S, agap1.L, rap2b.S, rab33a.L, rab21.L, rab7b.L, tubb6.S, arl4c.S, arf5.S, rab3c.S, rala.L, arl16.L, arl11l.S, rab5a.S, rab3d.L, mfn2.S, rhebl1.L, ift27.L, rab20.S,
arhgap35.S, arl8b.S, rab33b.S, rap2a.S, tubb3.L

Genes annotated directly: enables, IEA; ISS (7):
arl3.S gfm1.L gnai1.S gnai3.S gtpbp1.S nras.L ran.L

Further genes annotated to more specific terms (1):
- rabl3.S (RAB, member of RAS oncogene family-like 3 S homeolog)

GO term: GTPase activity
Catalysis of the reaction: GTP + H2O = GDP + H+ + phosphate.
Identifier: GO:0003924
Parent terms: is a ribonucleoside triphosphate phosphatase activity
Child terms with annotated genes: G protein activity (112); GTPase-dependent fusogenic activity (1)
